Organism: Homo sapiens
Source: DGIdb

Targets (5):
- GRIN1 (glutamate ionotropic receptor NMDA type subunit 1): inhibitor; GuideToPharmacology
- GRIN2A (glutamate ionotropic receptor NMDA type subunit 2A): inhibitor; GuideToPharmacology
- GRIN2B (glutamate ionotropic receptor NMDA type subunit 2B): inhibitor; GuideToPharmacology
- GRIN2C (glutamate ionotropic receptor NMDA type subunit 2C): inhibitor; GuideToPharmacology
- GRIN2D (glutamate ionotropic receptor NMDA type subunit 2D): inhibitor; GuideToPharmacology

Compound: [3H]L689560
